Set: Dermatomyositis
Species: Homo sapiens
Database: Harmonizome dataset DISEASES Text-mining Gene-Disease Association Evidence Scores 2025
Description: A myositis and is_a dermatitis that results_in inflammation located_in muscle and located_in skin. The disease may result from either a viral infection or an autoimmune reaction.. A subacute or chronic inflammatory disease of muscle and skin, marked by proximal muscle weakness and a characteristic skin rash. The illness occurs with approximately equal frequency in children and adults. The skin lesions usually take the form of a purplish rash (or less often an exfoliative dermatitis) involving the nose, cheeks, forehead, upper trunk, and arms. The disease is associated with a complement mediated intramuscular microangiopathy, leading to loss of capillaries, muscle ischemia, muscle-fiber necrosis, and perifascicular atrophy. The childhood form of this disease tends to evolve into a systemic vasculitis. Dermatomyositis may occur in association with malignant neoplasms. (From Adams et al., Principles of Neurology, 6th ed, pp1405-6) (Experimental Factor Ontology, EFO_0000398)
Set type: disease
Association: gene-disease associations from automated text-mining of biomedical literature
Measurement: association by text-mining

Genes (631):
IFIH1, TRIM33, MORC3, CKM, CKMT2, CKMT1B, CKB, TRIM21, EXOSC10, SNRNP70, TRIM24, NT5C1A, PIK3C2A, HMGCR, CD4, SAE1, HARS1, CRP, CD8A, TNF, IFNA1, MX1, RO60, CHD3, IFNG,
MUC1, TARS3, CHD4, IL6, TARS2, HARS2, TARS1, HLA-DRB1, IL1B, HLA-DQA1, TNFSF13B, IFNB1, IL17A, CXCL10, AARS1, EXOSC9, GPT, AARS2, IL1A, PRTN3, IL10, SSB, IARS2, IL18, CENPB,
MB, ISG15, IL4, PLEKHM3, IL2, TLR7, DYSF, SFTPD, IARS1, IFI44L, CXCR3, TGFB1, CD19, CD68, JAK1, TLR9, CXCR5, CXCL8, C3, CCL2, IFNK, TNFRSF25, MPO, ALB, IFNA2,
IFNAR1, STAT1, CTLA4, CXCL9, WDFY4, TYK2, STAT4, FOXP3, IL13, MYH14, RSAD2, NCAM1, PRF1, CLEC4C, IFI27, CD28, IL31, PTPN22, IRF5, ICAM1, DMD, PLCL1, PSIP1, IRF7, TLR3,
IFNA17, SUMO1, IFI44, ICOS, CD40LG, IFIT3, IL15, IFIT1, VWF, GPT2, NLRC4, TLR4, IL22, IFNA4, C4A, IFNA5, IFNA10, CD163, HLA-DQB1, CSF2, IFNA7, IFNA8, IFNA6, IFNA21, IFNA16,
IFNA14, CD40, BLK, POMC, LGALS9, LGALS9B, HLA-DQA2, LGALS9C, LY6E, IFNA13, VCAM1, CCR6, JAK3, CD80, HLA-B, FCGR3A, FBL, MUSK, CD274, FCGR3B, GZMB, CCRL2, IL5, CD86, IFI6,
SIGLEC1, STAT3, NARS1, NARS2, COL17A1, IL3RA, CXCL11, JAK2, CD27, YARS2, PSMB8, YARS1, LCE2D, IRF3, CAMP, IFNE, CXCL13, PDCD1, CAPN3, OAS3, ACE, IL7, CCL19, CCL3, OAS1,
CCR7, PTPRC, SAMHD1, PSMB9, INS, APOH, IFNAR2, NFKB1, CGAS, NLRP3, STING1, CCAR1, MYOD1, MYOG, MSTN, LSM2, MAVS, STAT2, RNASEH2B, CD38, CCL21, DNASE1L3, CCL4, OASL, IL1RN,
TRAT1, TLR2, TNFRSF1B, USP18, IRF9, POLR3A, DST, ACE2, TRIM28, UBTF, TLR8, SRP54, TBX21, IFNL1, CCL5, GAPDH, RNASEH2C, CSF3, PAX7, TMEM11, ITGAX, CD1C, HLA-A, TNFRSF10A, F3,
BCL6, CCL18, MGA, FKRP, TRAF6, TNFRSF1A, CEACAM5, PNMA2, TREX1, RNASEH2A, FAM167A, PTH, OAS2, IL2RA, PXDN, SPP1, PXDNL, TNFRSF13C, VCP, OCA2, CR2, TPO, TARDBP, C4B, IL33,
NPPB, ANKRD55, FCGRT, IL17F, DHX58, CXCR4, MYD88, CASP1, CCL8, TNFSF11, CHI3L1, TOR1A, TNNI3, IRF8, HLA-DPB1, IFI16, TBK1, IL21R, MX2, TTN, BANK1, IL31RA, LOC102723996, CCL20, GBP1,
ATP12A, ATP4A, DSG1, SNRPC, CD180, CENPA, ITGAM, CCL11, FASLG, FN1, ANO5, LMNA, CD5, SMARCA2, DSG3, F2, RYR1, SRP72, TP53, S100A9, DPYSL5, B3GAT1, IL9, HLA-C, CD69,
MTOR, CCR5, CCN2, HERC5, ANGPTL2, TNFAIP3, SELE, AMPH, PCNA, DNAH8, AKT1, THBD, SDC1, CD1D, MBL2, AIRE, PUF60, SERPING1, PECAM1, CD276, CD34, B2M, CD1B, RUVBL1, MUC5B,
HMGB1, MRC1, EIF2AK2, TG, AMPD1, CD1E, ADAMTS13, RNPC3, LAMP3, MYOT, BCL2, MEFV, CD1A, MMP9, FST, IL3, IFIT2, ADCY4, ADAR, ADA2, CD59, CD83, GNE, UBE2L3, EPSTI1,
UTRN, MMP3, MOG, STAT5B, S100A12, CCR2, SH2D1A, IFI35, ELANE, ACTA1, SELL, BIN1, SNRPA, IL7R, FGF7, FCGR2B, LCE1B, FBXO32, HAVCR2, IRAK1, CD52, CX3CL1, FGF2, ACTB, AIM2,
CCL17, RPP38, LGI1, ITGAL, PIK3CD, ICOSLG, IRF1, TNFSF12, IL6R, CAV3, DGCR6, PRDM1, PSMA3, PADI4, IRF4, ITGB2, MYH2, FGF3, SQSTM1, PF4, TNFRSF13B, CXCL12, FGF4, EDN1, FCGR2A,
GATA3, GAD2, IFITM1, FGF18, RBBP4, FGF8, SMARCA4, STAT6, IGF1, PLSCR1, PSMB10, CD2, MYH6, BTK, PIK3CA, FGF6, TRIM22, UNC13D, DNASE1, FGF5, PIK3CG, FGF22, KLRG1, FGF16, FGF20,
PIK3CB, FGF17, SFTPC, DGCR6L, CTSG, FGF9, FGF10, PSMG2, ELN, C5, C1R, RPP25, STAT5A, SYK, FLG2, LAMA2, PSMB4, GBP2, SGCA, DDX60, CASP3, CD22, CD79A, ENO2, MYC,
CXCL1, IFNL2, AGRN, MYF5, CD244, HSPD1, KRT19, IL21, FLG, FAS, POSTN, PARP9, SRP19, IRAK4, IFNGR2, PDCD1LG2, PPARG, IFNGR1, TGM2, AVP, SMAD2, NELFCD, CD24, MGP, CD74,
HLA-DRA, FSTL1, MYH3, SOCS1, LEP, HP, RBBP7, IL23R, CD226, TPMT, CHD1, TPM4, NOD2, MMP1, TFRC, CSF1, BCR, EGFR, TOP1, SOX1, IL16, GZMK, MME, FYCO1, CD44,
CENPS, IL1R1, APP, KRT80, ISG20, EGF, FCER1A, MYH8, XAF1, LRBA, CCR3, H3C12, SP100, MYF6, C1S, SPARC, TNNT2, CX3CR1, GDF15, MBP, AGBL2, TNFSF4, CCL7, DHFR2, HSPA5,
CD55, CNTNAP2, H3-4, IDO1, H3C13, ENTPD2, PYGM, CIITA, LAMP1, FLNC, H3-3B, AGPAT2, H3-5, ENO1, TRIM38, IL4R, BGLAP, JUN, CAVIN1, CD84, UBA1, RAG2, SAA1, THBS1, RC3H1,
MMP7, ADA, MAG, LTF, STXBP2, TNFRSF11B, NEMP2, TOP1MT, CCL27, KBTBD13, MIF, CD70, IL18BP, NFKBIA, STX11, FCGR1A, WARS1, RETN, KARS1, LGALS3BP, CYP3A4, RETNLB, DCN, TIGIT, HIF1A,
PRKDC, LTA, ACP5, OSMR, HSPA4, MORC1, EMD, BICD2, IL26, ERBB2, BSCL2, H2BC21, HSP90AB1, LYST, GZMA, SRP68, OSM, ACTN3, DHFR, KLRB1, CENPC, GNLY, NUP210, HSP90AA1, COL1A1,
FUT4, TSLP, HCLS1, SRP14, RAPSN, IFITM2, CCL22, AICDA, CTTN, IL17RA, ADIPOQ, MYOM2, IFNL3, TNFRSF4, LOC102723407, KCNA4, SERPINA1, CCR1, CASP8, RAG1, IL11, NLRP1, RORC, PTGS2, HSP90B1,
TNFRSF12A, ENG, C1QA, SLAMF1, AREG, EPO
